Organism: Homo sapiens
Source: Enrichr library GO Biological Process 2026
Set type: genes annotated to a Gene Ontology biological process
Resource: http://www.geneontology.org/

Genes (9):
- NOPCHAP1 (NOP protein chaperone 1)
- NUFIP1 (nuclear FMR1 interacting protein 1)
- PIH1D1 (PIH1 domain containing 1)
- PIH1D2 (PIH1 domain containing 2)
- RUVBL1 (RuvB like AAA ATPase 1)
- RUVBL2 (RuvB like AAA ATPase 2)
- TAF9 (TATA-box binding protein associated factor 9)
- ZNHIT3 (zinc finger HIT-type containing 3)
- ZNHIT6 (zinc finger HIT-type containing 6)

Set: Box C/D snoRNP Assembly (GO:0000492)
